Organism: Pseudomonas aeruginosa PAO1
Source: Gene Ontology annotations
Aspect: molecular function
Evidence codes: IBA biological aspect of ancestor; IDA direct assay; IEA electronic annotation

Genes annotated directly (2):
- PA1792: enables, IDA PMID:12000771; IBA; IEA
- PA3219 (hypothetical protein): enables, IBA

GO term: UDP-2,3-diacylglucosamine hydrolase activity
Catalysis of the reaction: H2O + UDP-2,3-bis(3-hydroxymyristoyl)glucosamine = 2,3-bis(3-hydroxymyristoyl)-beta-D-glucosaminyl 1-phosphate + UMP.
Identifier: GO:0008758
Parent terms: is a pyrophosphatase activity
